Compound: GMC 15-27
Species: Homo sapiens
Database: Probes & Drugs

Targets (5):
- HTR1A (5-hydroxytryptamine receptor 1A): biochemical pActivity 7.64
- HTR1B (5-hydroxytryptamine receptor 1B): biochemical pActivity 9.3
- HTR1D (5-hydroxytryptamine receptor 1D): biochemical pActivity 8.52
- SLC6A4 (solute carrier family 6 member 4): biochemical pActivity 6.39
- TMPRSS2 (transmembrane serine protease 2): biochemical pActivity 5.91
